# STING complex

Organism: Sus scrofa
Source: Gene Ontology annotations
Aspect: cellular component
Evidence codes: IEA electronic annotation

A protein dimer containing two STING monomers. It binds cyclic purine di-nucleotides. Activation of the sting complex by 2',5'-3'-5'-cyclic GMP-AMP activates nuclear transcription factor kB (NF-kB) and interferon regulatory factor 3 (IRF3) which then induce transcription of the genes encoding type I IFN and cytokines active in the innate immune response.

Genes annotated directly (1):
- STING1 (stimulator of interferon response cGAMP interactor 1): part of, IEA

Identifier: GO:1990231
Synonyms: stimulator of interferon genes complex
Parent terms: is a membrane protein complex; part of cytoplasmic vesicle membrane
